Brush Cell Of Epithelium Colon CL:0002203
Mus musculus, Enrichr library Tabula Muris

Set type: marker genes of a cell type
Resource: https://tabula-muris.ds.czbiohub.org/

Genes (77):
Tuba1a, Fabp1, Pou2f3, Nefl, Srpx2, Tspan6, Col15a1, Crisp3, Matk, Adcy5, Pik3r5, Hap1, Ptgs1, Plekho2, Pcdh20, Kctd12, Dclk1, Camk2b, Plcg2, Pfkfb3, Dgki, Krt23, Pstpip2, St18, Cd300lf,
Gng13, Pygl, Dmxl2, Ogdhl, Nebl, SIGLEC5, Rgs22, Avil, Plcb2, Tmem229a, Hmx2, Tnnt2, Fam167a, Kcnd3, Ly6g6d, Limd2, Spib, Oas2, Il17rb, Rgs13, Slco3a1, Ltc4s, Trim38, Inpp5d, Nrgn,
Sucnr1, Ppp1r14c, Vav1, Ccnj, Il25, Ly6g6f, Pik3cg, Bmx, Rac2, Trpm5, Ptprc, Gprc5c, Sh2d7, Hck, Prox1, Ffar3, Chat, Gnat3, Folr1, Hmx3, Agt, Alox5ap, Cst6, Tmem121, Alox5,
Gfi1b, Sez6l2
